# Abnormal Intestinal Goblet Cell Morphology MP:0003449

Organism: Mus musculus
Source: Enrichr library MGI Mammalian Phenotype Level 4 2024
Set type: genes associated with a phenotype
Resource: http://www.informatics.jax.org/

Genes (34):
Ctnnb1, Foxl1, Cbfa2t2, Thra, Mmp9, Myc, Nherf1, Tcf7l2, Map3k14, Apc, Pglyrp2, Cftr, Map1lc3b, Pglyrp1, Il5, Pglyrp3, Tlr4, Sav1, Spdef, Il4, Lpo, Il13, Il9, Inpp5d, Ltbp4,
Agr2, Pglyrp4, Il17re, Pcsk1, Ncf1, Elf3, Muc2, Muc5ac, Lama5
